Disease: glycogen storage disease X
Species: Homo sapiens
Database: Rat Genome Database disease ontology annotations
Description: A glycogen storage disease that has material basis in homozygous or compound heterozygous mutation in the PGAM2 gene, which encodes muscle phosphoglycerate mutase, on chromosome 7p13.
Identifier: DOID:0061285
Synonyms: Deficiency Mutase Phosphoglycerate; Dimauro Disease; GLYCOGEN STORAGE DISEASE TYPE X; Gsd10; Gsd X; Human muscle phosphoglycerate mutase deficiency
Parent terms: is a autosomal recessive disease; is a muscular disease; is a glycogen storage disease; is a kidney disease
Evidence codes: EXP inferred from experiment; IAGP association of genotype and phenotype

Genes annotated directly (1):
- PGAM2 (phosphoglycerate mutase 2): EXP from CTD; IAGP from OMIM
